GNL1
Homo sapiens, miEAA, miRTarBase mature

microRNAs (54):
hsa-miR-1207-5p, hsa-miR-197-5p, hsa-miR-7974, hsa-miR-1233-5p, hsa-miR-759, hsa-miR-4687-3p, hsa-miR-6778-5p, hsa-miR-134-5p, hsa-miR-18b-5p, hsa-miR-196a-5p, hsa-miR-3678-3p, hsa-miR-30c-1-3p, hsa-miR-4745-5p, hsa-miR-4736, hsa-miR-4451, hsa-miR-7150, hsa-miR-4518, hsa-miR-549a-3p, hsa-miR-3132, hsa-miR-6731-5p, hsa-miR-135a-5p, hsa-miR-890, hsa-miR-30c-2-3p, hsa-miR-3916, hsa-miR-145-3p,
hsa-miR-4763-3p, hsa-miR-6859-5p, hsa-miR-889-5p, hsa-miR-1229-5p, hsa-miR-135b-5p, hsa-miR-433-5p, hsa-miR-484, hsa-miR-1266-5p, hsa-miR-6079, hsa-miR-3125, hsa-miR-18a-5p, hsa-miR-4481, hsa-miR-182-5p, hsa-miR-8085, hsa-miR-196b-5p, hsa-miR-877-5p, hsa-miR-2467-3p, hsa-miR-4506, hsa-miR-3614-5p, hsa-miR-4735-3p, hsa-miR-657, hsa-miR-3118, hsa-miR-6868-5p, hsa-miR-6788-5p, hsa-miR-873-5p,
hsa-miR-6828-5p, hsa-miR-6878-5p, hsa-miR-3664-3p, hsa-miR-1255b-2-3p
